# CUL4A (cullin 4A)

Organism: Homo sapiens
Source: ChIP-Atlas target genes
Method: ChIP-seq peaks within 1 kb of the transcription start site, averaged over public experiments; at most 1,000 genes are listed

Genes ranked by mean peak score (1000):
MTRNR2L2, MTRNR2L8, RGPD2, RGPD1, CDK12, DENR, RPS11, MTRNR2L9, TMEM18, ARF3, TIPIN, IREB2, TMEM278, ERCC6L2, CTAG2, DEDD, DCUN1D4, TDRD12, SF3B6, FAM228B, PPP4R3B, CTTN, ATP1A2, STXBP4, COX11,
SYCE3, QRICH1, FADS2, FADS1, HK1, NXNL2, PTP4A2, PSCA, ASXL1, ABAT, HDHD3, SPACA3, PSMD5, NAP1L5, ATP13A2, BTBD10, SKA3, MRPL57, ANKFY1, PPP2R2B, PUF60, ECHS1, KLHL26, KAT6B, SLC25A11,
RNF167, PBLD, HNRNPH3, CSRNP1, CPE, ITGB2, ADGRB1, FAM117A, LIM2, NOP14, GRK4, TUBGCP5, PTPRU, KAZALD1, THOC3, RPS19, ING4, MAP2K2, DLGAP3, SMURF1, IQUB, ATP1A3, C19orf81, GPRASP3, TMEM209,
GET4, CST3, DRC4, RPS6, ZNF239, NAA38, CYB5D1, PRDX1, CTU1, LRCOL1, NAA35, CIPC, GALP, ZBED11, ALOX15B, PRKAR1B, CATSPERG, SIGIRR, PTAFR, HERC1, ARFGEF2, CLPP, BANP, F7, NCOA4,
RNF223, MTRNR2L10, POFUT2, RNF175, STYXL1, ZNF697, PTPN4, GLI2, DLG4, ODAD1, SPRED3, GLCE, MAPK14, LCOR, SUPT5H, EPB41L1, TMEM14A, MAK16, CA11, EIF4A3, TAOK1, PPP1R1B, CIC, STXBP1, LCK,
ZNF630, ACTN4, DCHS1, CHST3, DNMT3L, PXK, ZNFX1, TTC23, LRRC28, TRIB3, GPBP1, PTGIS, NPTN, GUK1, ITGAD, TMEM248, LHFPL4, SLC25A12, ZNF761, TPPP3, EMC9, NCAPG, FAM135B, TSKS, KLK14,
KRT14, NFASC, MAGEC3, KLC3, VKORC1, RIMS1, CTAG1B, CTAG1A, RND2, NANP, TOR1A, TNN, CRCP, SLC12A5, FBXO46, ZNF888, WDR73, DCTN2, DNAJC27, CHMP5, BAG1, UHRF2, EFHC1, SYP, B3GNT8,
HSBP1, FAM168A, SAP30L, S100A16, OLFM2, EPN3, CAMK1, PAX2, COQ9, CIAPIN1, WSB2, ZNF765-ZNF761, ZNF765, CSF2RB, LUC7L2, IQCF5, ZSCAN20, ARPP21, KCTD2, ATP5PD, SULT2B1, KCNJ3, SYBU, SPOPL, PLEC,
MARCHF7, SNTG1, ZNF300, CHMP4B, ZCWPW1, MEPCE, ARHGAP22, UBAP2L, LTAP1, RBSN, AKAP1, DNAJB8, ZNF71, ARHGEF15, MAD1L1, SDCBP2, PTGIR, RNF220, QTGAL, RUNX1T1, OAZ1, SGIP1, OR1N2, CPN2, RFC5,
NKD1, IL15RA, PTPRN, XPC, TSPAN1, SNX5, PIK3R3, MGME1, LSM3, SLX1B, SLX1A, SCAMP5, BOLA2B, BOLA2-SMG1P6, USP49, SLC15A3, SYT3, CTSH, TMEM91, SRSF10, KRTAP10-6, RAB8B, GCKR, RASGRP2, PNKD,
ATF2, AAMP, RNASE7, KIN, ATP5F1C, ZZZ3, ZNF286A, ARMCX2, YPEL4, CST4, NOL11, KCNQ4, ARHGAP27, ACTR3C, PGK1, FBXO24, MYL3, TFDP1, PPP3R2, HPN, EIF5, WDR74, ZNF565, ZNF146, INTS13,
FGFR1OP2, SPSB1, SMG5, USP54, PJA1, IGSF9, CLSTN3, ZNF804B, MAGEA1, USP37, CNOT9, SLC1A6, USB1, SFN, RC3H2, ASIC2, PRKAG3, GRB2, PEMT, ANKRD36, LRRC42, IFT25, ZNF808, PROC, DUSP9,
ANKRD36B, ZNG1E, ZNG1C, VEGFA, PCGF2, NDUFV1, ENPEP, SLC38A1, RBAK-RBAKDN, RBAK, ANKRD35, SP7, ERGIC2, NCR2, FKBP8, BRIP1, BLOC1S2, SYNC, IFNL3, CD68, SSTR3, SLIT1, RUFY4, SRD5A2, SNX16,
ZNG1F, OTOP3, RASAL1, GGACT, CIMIP2B, CDC5L, MEIS3, CYP2A6, C9orf152, ARHGAP33, SEMA5B, IL17B, IL11, ERVW-1, C3orf70, SHISAL2A, ZW10, IQSEC1, ROBO3, AMMECR1L, ZNF471, APBA1, ADAMTS5, HIF3A, TRAPPC2,
OFD1, DCST2, DCST1, GNG8, UBE2K, ERICH5, GGT5, TAPBP, SNAPC1, PRELP, HTR1A, FGD2, CABIN1, RPL17-C18orf32, RPL17, PAGR1, TTBK1, LINGO1, CRLF3, SLC67A1, OPCML, YLPM1, IGFL1, EDF1, ZNF579,
THY1, SIGLEC1, NCCRP1, KRTAP10-1, SP6, PALM3, CASC3, ALOX12B, SPRED1, SPDL1, SMTN, NEUROD2, PURA, LOXHD1, ARHGAP25, SRCAP, PRKCD, LOC730183, NHSL3, IFNL2, UBE2D3, GPR146, CDKL1, CCKBR, STK38L,
CHAF1A, CUL3, ABCC12, ZNF611, TMEM178A, SIX1, PAQR7, MICA, SV2A, RGS8, MLF1, CFAP144, FADD, DGKA, TRIM32, SRRM1, MACROD2, LRRC4B, DENND6B, CLEC11A, ASTN2, DARS1, RPA2, ILRUN, OR10K1,
KCNH2, ZFC3H1, THAP2, PGLYRP4, MARS1, ARHGAP9, POLR2H, CYSLTR2, CLCN2, C1QTNF9, SEPTIN3, GPRIN2, EMID1, COPRS, CIZ1, ZNF850, MED6, MAGED2, SLC1A5, SEC62, GRIN2C, ETFA, PRPF40B, ARID3C, FBXO27,
SNAP47, JMJD4, HDAC6, ERFL, AZU1, PHF7, PDP1, BAP1, AKAP11, GABRB2, CPT2, VAT1, TMEM119, GRSF1, PGRMC1, P2RX7, LIN52, ALDH6A1, SLC5A1, MED1, JOSD2, HNRNPDL, ENOPH1, ARHGEF4, TRIAP1,
WFDC9, RHO, PPP2R5E, DENND1C, LYPD5, ELFN2, DMAP1, GPSM3, BAHD1, BCL2L1, FAM135A, EXOC3L2, PLK5, NPAT, ATM, ARL15, WDR37, SRRT, MARCHF9, LINC01638, IFNL1, HRH2, CACNB3, EMILIN2, C1orf167,
HECW1, ERRFI1, ERICH4, CRPPA, BEGAIN, LY6E, NLGN1, CACHD1, ATN1, RPL12, LRSAM1, LPCAT2, RAB3GAP2, GMPPA, THRA, ANKRD36C, SYT5, LFNG, ERBB4, PITRM1, FIZ1, EPG5, CD27, ACTR3, SLURP2,
PRAF2, IL7, SEC16A, EIF3B, C9orf163, C2CD2, ZNF41, ZNF331, NKAIN3, ELOVL6, APOL1, ZNF732, IFNAR1, FHIP1B, CCNA2, YIPF3, POLR1C, WDR18, TRO, SLC15A4, RPS28, NUFIP2, NDUFA7, SLC25A4, LBX2,
UBE2QL1, NDRG1, MPC2, MAST2, DCAF6, TMEM114, NLGN3, FAF2, UPF2, PPP1R12A, CCDC92B, PROCA1, SKAP2, ASTL, CUX2, NPHS1, ZDHHC18, MAGI2, COL18A1, MXRA7, ARSA, SMIM10L1, SEC63, PRH1-TAS2R14, KCNAB2,
FAM76B, CEP57, CDS2, ATP2B4, SLC27A4, MVP, KRT6B, VOPP1, UFD1, TTC32, MAGOHB, GRIK5, FRMD4A, EGLN2, CASKIN2, TMEM8B, PLPPR2, PIANP, MKS1, FAM221B, CORO2B, CALML3, KIF2B, BCAS4, ARHGEF1,
RAET1L, KIFC1, HEBP2, CELF6, FAM180B, DHCR24, HSPB2, CRYAB, ATP6V1C1, TNIP2, TICAM1, SLC8A3, RAB4B, KCNQ1, GZMM, SPAG16, IGSF21, CCL19, RAB3B, PIM2, CCDC88B, CAND1, SNX32, MTCH1, HSPA4,
SLC25A36, PRRT4, PNOC, PADI2, EEF1AKMT2, DEFB119, CHRNA10, CALCOCO1, SLC18A3, SF1, RAMP3, POP7, MEF2C, CHAT, CCT5, MAPK15, GP1BA, DCAF7, GPC1, DBH, COL27A1, ASAP3, ZNF836, ATP1A4, KCTD9,
CDCA2, C5orf24, ACTR1A, ICAM5, ZNF532, ZFP82, TTC36, TMEM39B, TMEM25, SULT1C2, TMEM89, ZNF77, SLCO2A1, PPP1R18, GPR4, YJU2, PPIP5K1, NADK2, PARVB, METTL1, EEF1AKMT3, ASB10, XCR1, VPS37B, PLLP,
WNT5A, MATR3, ODAD2, TFF3, LARGE1, ACP4, RTN2, LY6G5C, KCNV1, CHLSN, PHOX2A, EXT1, CHCT1, SCARB1, DEAF1, RIPOR1, KLK3, COMTD1, RMDN1, PSRC1, OR1I1, MSMP, LMTK3, YWHAB, SBK3,
GTPBP6, GMEB2, APBB2, SPATA6L, PLPP6, KRT1, ARPIN-AP3S2, ARPIN, TROAP, OR4M1, TRIM39, GARIN3, COPB2, SLC7A14, ZBTB2, PRAME, PNMA6F, BCAR1, FUBP1, DNAJB4, CD300LF, PIWIL1, CEP350, HHIPL2, TBCC,
EIF4B, EGR2, DHRS4, CDC42BPG, BICRAL, VDAC3, UBXN6, SLIT2, RRAS, CTRB2, CCNT1, SYNE3, OTOG, OSER1, ZFHX4, SFXN5, MXI1, IL2RB, EGFLAM, MEA1, KLHDC3, DIXDC1, ARHGAP12, ZNF841, RPS21,
COTL1, VSIG10L, TMEM217, TBC1D22B, TSGA10, DHRS4L2, C2orf15, TSC22D1, RASGRF2, TCF20, TAS1R1, TAL1, NOL9, EOLA1, DDHD2, RTN3, RFPL2, MBLAC1, DOK4, C3orf52, AK1, SEH1L, SEC22C, NKTR, KATNIP,
GTF3C1, GDNF, NYAP1, GABRA4, APOA2, ZSCAN18, NFATC2IP, MICU2, GOLGA7, CLEC4F, ALKBH3, ZNF525, GHSR, ZNF207, RAB7B, CTF1, CST1, RORA, PLCG2, KIAA1191, IPO9, HASPIN, EML2, CCDC154, BLTP3A,
TGOLN2, PRIMA1, DSCC1, CCDC77, C5orf47, BRD3OS, PREPL, PDE4A, MEF2D, LRRN2, FBLN2, CFAP70, CCL22, CAMKMT, SYNGR2, RARG, PNPO, PKD2L1, KRTAP10-3, IQSEC3, GARIN6, PSMC4, ZNF232, RELCH, PIGN,
NSD3, MOB3C, DERL3, BMPR1B, SPACA6, PLEKHA6, NMNAT2, KRTAP10-9, ATP2C2, ZFP91, STK38, SLC6A6, SIGLEC7, LPXN, CSF3R, C5orf63, ADGRG5, ADAM22, SOX10, MMP9, HPSE, FAM178B, C1GALT1, TIAM2, HMGB1,
FSIP1, UTP4, RAB18, DYRK1B, DERPC, CHTF8, CSPP1, CCDC8, ZNF665, VCL, PXMP2, POLE, KCTD13, CYP4F11, OR4D6, KRTAP10-10, CLEC18A, ZFP37, SPACA5B, PNMT, NPRL3, SLC25A15, OXR1, MSRB2, LUZP2,
KIAA1217, FREM1, TAAR5, PLXNB1, LAMP1, GABBR1, EPHA8, CTSE, CCNDBP1, BCL2L11, ALDH3A1, TMEM151B, RPL10A, PAPLN, NFE2, WFIKKN1, MARVELD3, IKZF5, IFITM5, AVPR1B, ACADSB, UBQLN1, MEF2B, KIAA0513, AVPR2,
TMEM87B, SCD, IL17RE, PAPOLB, GPT2, FYN, TMEFF1, SRSF1, SNRNP70, RNF39, ZNF383, OCIAD1, ZNF610, PDGFA, PARP2, CYTH3, COASY, SPMAP1, SIT1, RAD21L1, PKM, CRYBG3, PPARA, MFAP4, S100A6,
EFNB3, TIMP4, SOX2, PTPN5, NKPD1, CRYBB1, CLEC18B, ZNF83, ZNF285CP, TRIM3, TM9SF4, TBKBP1, PTCH1, OR1L4, IFT88, EFHD2, CHUK, THADA, MSL2, CLEC18C, ZNF701, RYR2, P2RX6, HCRT, PPP1R1A,
MGLL, DYDC2, DYDC1, APOBR, WT1, TPSAB1, MYC, CTDSPL, C2orf81, WDR47, LRRC49, LGALS7, LARP6, UBAP1, TRIM52, IFITM10, EIF4G1, CLDN15, ANKRD17, TOPORS, TZMP1, RASL12, NR1H2, FOXO3B, ACTL6A,
XAGE3, THBS3, ENSA, ADRA1D, VSIG8, SLC39A1, MTURN, GOLGA7B, GGNBP2, ANKRD62, ALG10, SBSN, KCNK1, CRB1, BCL7A, ZCRB1, TXNL4A, SAMD4A, RBFA, PPHLN1, GNAI2, CBX4, APOC4, ZNF557, CPVL
